GO0000796 condensin complex
Mus musculus, miEAA, miRWalk GO mature

microRNAs (2):
mmu-miR-9-5p mmu-miR-124-3p
